Gene set: LINC01625
Species: Homo sapiens
Database: Enrichr library lncHUB lncRNA Co-Expression
Set type: genes whose expression correlates most with the named gene across public RNA-seq samples
Resource: https://amp.pharm.mssm.edu/lnchub/

Genes (100):
ABAT ABCC6 ABHD6 ACAA1 ACAA2 ACADM ACAT1 ACBD4 ACMSD ACSM2A ACSM2B ACSM5 ADHFE1 AIG1 ALDH2 ALDH5A1 ALDH6A1 ALDH8A1 AMT ASPDH BHMT2 BIVM BPHL CCDC198 CDO1
CHDH CLTRN CLYBL CRYL1 CRYZ CYB5D2 CYP4A22 CYP4V2 DAO DDO DMGDH DPYS DYNC2LI1 EHHADH FAHD1 FAM149A FAM229B FHL1 FMO4 FTCD GALNT11 GATM GLUD1 GLYAT GLYATL1
GYS2 HAAO HADHB HAGH HAO2 HIBADH HMGCL HOGA1 IDNK IQCJ-SCHIP1 KBTBD11 KHK KLF15 KLKB1 LCAT LDHD MASP1 MICU1 MMUT MOCS2 MPC1 MSRA MTARC2 MTMR10 NR1H4
NUDT6 NUDT7 PBLD PDK2 PDZK1 PECR PIPOX POU3F3 PXMP2 RDH5 RIDA RUNDC3B SAMD14 SCHIP1 SHMT1 SIRT3 SLC22A1 TCAIM TMEM176B TMEM82 TMT1A TPPP2 UGT2B7 USP2 ZHX3
